Organism: Homo sapiens
Source: Enrichr library PFOCR Pathways 2023
Set type: genes read from a pathway figure of a published paper
Resource: https://pfocr.wikipathways.org/

Genes (11):
- JUN (Jun proto-oncogene, AP-1 transcription factor subunit)
- ELK1 (ETS transcription factor ELK1)
- ATF2 (activating transcription factor 2)
- GLI1 (GLI family zinc finger 1)
- GLI3 (GLI family zinc finger 3)
- SUFU (SUFU negative regulator of hedgehog signaling)
- GPC3 (glypican 3)
- SMAD4 (SMAD family member 4)
- GLI2 (GLI family zinc finger 2)
- KIF7 (kinesin family member 7)
- STAT1 (signal transducer and activator of transcription 1)

Gene set: PMC5433957 F1
Study: PMC5433957
